scalp-ear-nipple syndrome
Xenopus tropicalis, Alliance of Genome Resources disease annotations

An ectodermal dysplasia characterized by cutis aplasia of the scalp, breast anomalies that range from hypothelia or athelia to amastia, and minor anomalies of the external ears that has material basis in heterozygous mutation in the KCTD1 gene on chromosome 18q11.2.

Identifier: DOID:0111550
Synonyms: Finlay-Marks syndrome; hereditary syndrome of lumpy scalp, odd ears and rudimentary nipples; SENS; SEN syndrome
Parent terms: is a autosomal dominant disease; is a hypospadias; is a ectodermal dysplasia; is a Muscle Hypotonia
Evidence codes: IEA electronic annotation

Associated genes (1):
- kctd1 (potassium channel tetramerization domain containing 1): implicated via orthology, IEA based on KCTD1 (Hsa), Kctd1 (Mmu)
